Organism: Homo sapiens
Source: Enrichr library InterPro Domains 2019
Set type: genes whose proteins contain a domain or belong to a family
Resource: https://www.ebi.ac.uk/interpro/

Genes (9):
- CPNE9 (copine family member 9)
- CPNE4 (copine 4)
- CPNE8 (copine 8)
- CPNE2 (copine 2)
- CPNE6 (copine 6)
- CPNE7 (copine 7)
- CPNE3 (copine 3)
- CPNE5 (copine 5)
- CPNE1 (copine 1)

Gene set: Copine, C2B domain
